Structure: bitter-sensing neuron
Species: Drosophila melanogaster
Database: Alliance of Genome Resources curated wild-type expression
Description: Any neuron that is capable of some detection of chemical stimulus that is part of sensory perception of bitter taste.
Identifier: FBbt:00049613
Parent terms: is a high salt/bitter-sensing neuron
Child terms with annotated genes: gustatory receptor neuron B2 of the terminal organ dorsolateral group (3); gustatory receptor neuron C1 of the terminal organ distal group (3); bitter-sensing neuron of labellar taste bristle (4); bitter-sensing neuron of the leg (4)

Genes expressed here (7):
- Gr39a (Gustatory receptor 39a): (adult stage, in situ reporter) PMID:35139358
- Gr33a (Gustatory receptor 33a): (adult stage, in situ reporter) PMID:36692370; (adult stage, in situ reporter) PMID:32142695; 1 more
- Gr32a (Gustatory receptor 32a): (adult stage, in situ reporter) PMID:35139358
- Gr93a (Gustatory receptor 93a): (adult stage, in situ reporter) PMID:35139358
- fuss (fussel): (third instar larval stage, immunohistochemistry) PMID:30730884
- Gr66a (Gustatory receptor 66a): (adult stage, in situ reporter) PMID:39358520; (adult stage, in situ reporter) PMID:35139358; 2 more
- Gr89a (Gustatory receptor 89a): (adult stage, in situ reporter) PMID:35139358

Further genes annotated to more specific terms (7):
- Ir76b (Ionotropic receptor 76b)
- Gr36c (Gustatory receptor 36c)
- Gr59c (Gustatory receptor 59c)
- Gr58c (Gustatory receptor 58c)
- Gr22f (Gustatory receptor 22f)
- Ir25a (Ionotropic receptor 25a)
- Gr10a (Gustatory receptor 10a)
